Organism: Canis lupus familiaris
Source: Gene Ontology annotations
Aspect: biological process
Evidence codes: IEA electronic annotation

Genes annotated directly (1):
- SLC7A5 (solute carrier family 7 member 5): involved in, IEA

GO term: L-tryptophan transmembrane transport
The directed movement of L-tryptophan across a membrane.
Identifier: GO:1904556
Parent terms: is a tryptophan transport; is a L-alpha-amino acid transmembrane transport
